# Increased intramuscular fat

Organism: Homo sapiens
Source: Human Phenotype Ontology gene annotations

An abnormal increase in the amount of intramuscular fat tissue.

Genes with this phenotype in their diseases (2):
- CHCHD10 (coiled-coil-helix-coiled-coil-helix domain containing 10): Lower motor neuron syndrome with late-adult onset (ORPHA:276435, frequent)
- LMNA (lamin A/C): familial partial lipodystrophy, Dunnigan type (OMIM:151660)

Identifier: HP:0008985
Synonyms: Increased IM fat
Parent terms: is a Increased adipose tissue; is a Abnormal skeletal muscle morphology
